Organism: Homo sapiens
Source: Human Phenotype Ontology gene annotations

Genes with this phenotype in their diseases (18):
- ABCB11 (ATP binding cassette subfamily B member 11): progressive familial intrahepatic cholestasis type 3 (OMIM:602347, 2/2)
- ABCB4 (ATP binding cassette subfamily B member 4): progressive familial intrahepatic cholestasis type 3 (OMIM:602347, 2/2)
- ABCD3 (ATP binding cassette subfamily D member 3): congenital bile acid synthesis defect 5 (OMIM:616278, 1/1)
- ADK (adenosine kinase): adenosine kinase deficiency (OMIM:614300, 1/1)
- ARG1 (arginase 1): arginase deficiency (OMIM:207800, 1/1)
- ATP7B (ATPase copper transporting beta): Wilson disease (OMIM:277900, 1/1)
- ATP8B1 (ATPase phospholipid transporting 8B1): progressive familial intrahepatic cholestasis type 3 (OMIM:602347, 2/2)
- CC2D2A (coiled-coil and C2 domain containing 2A): COACH Syndrome 2 (OMIM:619111, 1/1)
- CEP83 (centrosomal protein 83): nephronophthisis 18 (OMIM:615862, 1/6)
- DCDC2 (doublecortin domain containing 2): isolated neonatal sclerosing cholangitis (OMIM:617394, 4/4)
- MYO5B (myosin VB): cholestasis, progressive familial intrahepatic, 10 (OMIM:619868, 2/3)
- PHKA2 (phosphorylase kinase regulatory subunit alpha 2): Glycogen storage disease due to liver phosphorylase kinase deficiency (ORPHA:264580, very rare)
- PHKG2 (phosphorylase kinase catalytic subunit gamma 2): Glycogen storage disease due to liver phosphorylase kinase deficiency (ORPHA:264580, very rare)
- PYGL (glycogen phosphorylase L): Glycogen storage disease due to liver glycogen phosphorylase deficiency (ORPHA:369, occasional)
- RPGRIP1L (RPGRIP1 like): COACH Syndrome 3 (OMIM:619113, 1/2)
- SLC25A13 (solute carrier family 25 member 13): neonatal intrahepatic cholestasis due to citrin deficiency (OMIM:605814, 1/1)
- UNC45A (unc-45 myosin chaperone A): osteootohepatoenteric syndrome (OMIM:619377, 1/4)
- WDR35 (WD repeat domain 35): cranioectodermal dysplasia 2 (OMIM:613610)

Phenotype: Portal fibrosis
Fibroblast proliferation and fiber expansion from the portal areas to the lobule.
Identifier: HP:0006580
Parent terms: is a Abnormality of the biliary system
